Organism: Homo sapiens
Source: DGIdb

Targets (4):
- S1PR4 (sphingosine-1-phosphate receptor 4): agonist; GuideToPharmacology
- S1PR1 (sphingosine-1-phosphate receptor 1): agonist; GuideToPharmacology
- S1PR5 (sphingosine-1-phosphate receptor 5): agonist; GuideToPharmacology
- S1PR3 (sphingosine-1-phosphate receptor 3): agonist; GuideToPharmacology

Compound: COMPOUND 26 [PMID: 16190743]
